Organism: Drosophila melanogaster
Source: Alliance of Genome Resources disease annotations
Evidence codes: IEA electronic annotation

Associated genes (1):
- Fer1 (48 related 1): implicated via orthology, IEA based on PTF1A (Hsa)

Disease: pancreatic agenesis 2
A pancreatic agenesis that has material basis in homozygous or compound heterozygous mutation in a distal enhancer of the PTF1A gene on chromosome 10p12.
Identifier: DOID:0060988
Synonyms: PAGEN2; PANCREATIC HYPOPLASIA, CONGENITAL 2
Parent terms: is a autosomal recessive disease; is a pancreatic agenesis
